Organism: Rattus norvegicus
Source: Alliance of Genome Resources disease annotations
Evidence codes: IEA electronic annotation

Associated genes (1):
- Grin1 (glutamate ionotropic receptor NMDA type subunit 1): implicated via orthology, IEA based on GRIN1 (Hsa)

Disease: developmental and epileptic encephalopathy 101
A developmental and epileptic encephalopathy characterized by early infantile epileptic encephalopathy and severe global developmental delay that has material basis in homozygous mutation in the GRIN1 gene on chromosome 9q34.
Identifier: DOID:0070387
Synonyms: DEE101; early infantile epileptic encephalopathy 101
Parent terms: is a autosomal recessive disease; is a developmental and epileptic encephalopathy
